# meiotic sister chromatid cohesion

Organism: Rattus norvegicus
Source: Gene Ontology annotations
Aspect: biological process
Evidence codes: IBA biological aspect of ancestor; IEA electronic annotation; ISO sequence orthology; ISS sequence or structural similarity

The cell cycle process in which sister chromatids of a replicated chromosome are joined along the entire length of the chromosome during meiosis.

Genes annotated directly (3):
- Hormad1 (HORMA domain containing 1): involved in, ISS; IEA; ISO
- Gtf2b (general transcription factor IIB): involved in, IEA; ISO
- Hormad2 (HORMA domain containing 2): involved in, IEA; ISO

Genes annotated directly: involved in, IBA (4):
- Rec8 (REC8 meiotic recombination protein)
- Sgo1 (shugoshin 1)
- Ppp2r5d (protein phosphatase 2, regulatory subunit B', delta)
- Sgo2 (shugoshin 2)

Further genes annotated to more specific terms (8):
Bub1, Bub1b, Meikin, Ppp2r1a, Ppp2r1b, Rad51c, Stag3, Sycp3

Identifier: GO:0051177
Parent terms: is a sister chromatid cohesion
Child terms with annotated genes: female meiosis sister chromatid cohesion (2); meiosis I sister chromatid cohesion (2); establishment of meiotic sister chromatid cohesion (1); meiotic sister chromatid cohesion, centromeric (6)
